Disease: Adenomatous Polyposis Coli
Species: Homo sapiens
Database: DisGeNET, all sources
UMLS: C0032580
Class: Neoplastic Process

Score 0.3 or more (17):
- APC (APC regulator of Wnt signaling pathway)
- MUTYH (mutY DNA glycosylase)
- MCC (MCC regulator of Wnt signaling pathway)
- PTGS2 (prostaglandin-endoperoxide synthase 2)
- TTR (transthyretin)
- EGFR (epidermal growth factor receptor)
- NTHL1 (nth like DNA glycosylase 1)
- MSH3 (mutS homolog 3)
- FMO3 (flavin containing dimethylaniline monoxygenase 3)
- AKT1 (AKT serine/threonine kinase 1)
- GREM1 (gremlin 1, DAN family BMP antagonist)
- CD44 (CD44 molecule (IN blood group))
- CYP26A1 (cytochrome P450 family 26 subfamily A member 1)
- F5 (coagulation factor V)
- ITIH4 (inter-alpha-trypsin inhibitor heavy chain 4)
- SOD2 (superoxide dismutase 2)
- LRG1 (leucine rich alpha-2-glycoprotein 1)

Score 0.1 to 0.3 (19):
- CCND1 (cyclin D1)
- BRAF (B-Raf proto-oncogene, serine/threonine kinase)
- CDH1 (cadherin 1)
- CDKN2A (cyclin dependent kinase inhibitor 2A)
- CTNNB1 (catenin beta 1)
- FAP (fibroblast activation protein alpha)
- GSK3B (glycogen synthase kinase 3 beta)
- GSTP1 (glutathione S-transferase pi 1)
- KRAS (KRas proto-oncogene, GTPase)
- MLH1 (mutL homolog 1)
- MSH2 (mutS homolog 2)
- MT-CO2 (mitochondrially encoded cytochrome c oxidase II)
- TP53 (tumor protein p53)
- AXIN1 (axin 1)
- AXIN2 (axin 2)
- APC2 (APC regulator of Wnt signaling pathway 2)
- RASSF1 (Ras association domain family member 1)
- HPGDS (hematopoietic prostaglandin D synthase)
- MTCO2P12 (MT-CO2 pseudogene 12)

Score below 0.1, mostly text-mined (573):
ACTB, BRCA2, DCC, HNF4A, MYC, PIK3CA, MGMT, PLA2G2A, REEP5, ESR1, SMAD4, ATM, BRCA1, MSH6, MRC1, ODC1, PTCH1, TCF4, CDX2, PIK3CB, PIK3CD, PIK3CG, PLA2G1B, RARB, RET,
TCF7L2, CCDC6, TNKS, MAPRE1, ARHGEF4, LEF1, CEACAM5, DLD, F9, MKI67, ABCB1, PKHD1, PMS2, PPARG, TAS2R38, PTEN, SFRP1, WIF1, CHEK2, TBC1D9, AFAP1, PDIK1L, MIR155, AR, CALR,
RUNX3, CDKN2B, DNMT1, ESR2, F2R, GLB1, CXCL8, MSI1, OGG1, PITX2, POLB, POLD1, MAPK8, SST, TGFB1, TNF, XPNPEP1, YWHAZ, MIB1, CDC73, PALB2, TCHP, AMER1, PLB1, SPATA13,
MIR135B, H3P10, NAT2, PARP1, AFP, APBA2, APOA1, B2M, BAX, BCL2, BLM, BMPR1A, CASP3, CAV1, CDH13, CSF2, FEN1, FOXO1, MTOR, GAST, GSN, HRAS, IL6, IL6ST, IL10,
ILK, NR3C2, MMP7, MT-CO1, NUDT1, MTHFR, MUC1, NF1, NOTCH1, PRKN, PCNA, PLG, POLE, PPP1R1A, PRKAR1A, PROC, S100A9, SGK1, SHOX2, SIAH1, TRIM21, STAT3, VEGFA, VHL, XPO1,
PLA2G6, BTRC, DNAJA3, ARHGEF2, KLF4, YAP1, PHGDH, MLH3, SGSM3, IL22, FBXW7, SLC2A4RG, CTNNBIP1, AMER3, MIR143, MIR27A, MIR582, MIR663A, NAT1, ADH1C, AGER, NR0B1, AIF1, ALB, ALCAM,
ALDH1A3, ALK, ALOX15, ALPP, ANXA5, APBA1, BIRC5, APOE, APOH, KLK3, ATP2A3, BAAT, BCL9, BGN, CEACAM1, BID, BMI1, TSPO, CASP1, RUNX2, CBR1, CBS, CCNB1, CCNE1, CCNH,
FLVCR2, CD36, CDK1, CDC42, CDH7, CDH10, CDK4, CDKN1A, CEBPB, CHEK1, CHRM3, CHUK, CLC, CLU, CNTN1, COL2A1, COL4A2, COL11A1, KLF6, CSF2RB, CSNK2A2, CSNK2B, CTBP1, CTNND1, CTSE,
CYLD, CYP2A7, DAB2, CD55, DAPK1, DEFB1, DIO2, DLG4, DMBT1, DNMT3A, DNMT3B, DVL2, EEF1G, EIF2S1, EIF2S3, ELAVL2, EMP2, EPHB2, EPHB3, EPHB4, EPO, ERBB2, ERBB4, FANCB, FAT1,
FER, FHIT, FLT4, FMR1, FOS, FSHMD1A, FUSE, FUT4, FZD2, GCG, GFAP, GHR, GRIN2A, NR3C1, GSS, GSTA1, GSTM1, GSTT1, GSTZ1, GTF2H3, GUCY2C, GUSB, H2AX, HDAC2, HIF1A,
HLA-A, HLA-C, HMGA1, HOXA10, HPGD, HSF1, HSPA5, HSP90AA1, IAPP, IFNA1, IFNA13, IFNG, IGF2, IHH, IL1RN, IL15, TNFRSF9, IRF1, CD82, KCNH2, KDR, KIF2A, KIT, LCN2, LCT,
LDLR, LEP, LGALS4, LNPEP, LOX, LRP6, LRP5, MXD1, SMAD3, MAPT, MDM2, MEN1, MET, MMP1, MMP3, MMP9, MMP14, MPZ, ABCC1, MT-CO3, MUC6, NELL1, NF2, NGF, GNE,
NME1, NOS2, NRAS, NTF3, ORM1, PAFAH1B1, SERPINE1, PAX6, PDGFA, PDGFB, PECAM1, PKD2, PLA2G4A, PLCG2, PLEK, PLK1, PMP22, PMS1, PPARD, PRKAA1, PRKAA2, PRKAB1, PRKDC, MAPK3, PROS1,
PRSS1, PSG9, PYY, PSMD10, PTGDR, PTGER3, PTGS1, RAC1, RAN, RARRES1, RASGRF1, RB1, RBP4, RDH5, RELA, RLBP1, RPE, RPS20, RSU1, ATXN1, ATXN2, CCL2, SFRP2, SFRP5, SLC2A1,
SLC5A5, SLC12A3, SLCO2A1, HLTF, SMPD1, SOAT1, SOS1, SOX9, SP1, SRP19, STAT1, STAT6, STK11, STRN, SYT1, TAC1, ZEB1, PRDX2, TERT, TFAP2A, TFDP1, TFF1, TFF3, TGFBR2, TIMP1,
TLR4, TSPAN4, TRAF1, TSC1, ZRSR2P1, UPK1B, USF1, USF2, VASP, VIP, VTN, WNT1, WNT2, WNT5A, WNT10B, WNT11, WT1, LEPQTL1, CXCR4, FZD5, SCLC1, USP7, PLA2G7, FZD3, FOSL1,
MIA, ARID1A, FZD1, FZD7, MAD1L1, PLA2G10, NR0B2, YBX3, LGR5, RUVBL1, JRK, SOCS1, IRS2, TNFSF9, ADAM23, TNFRSF10B, TNFRSF10A, IQGAP1, EIF2S2, MBD2, GPRC5A, PRC1, LATS1, COX7A2L, AURKB,
XPR1, KIF3B, PLAA, ROCK2, PTGES, SMAD5-AS1, RB1CC1, NR1H4, BCL2L11, ABCB6, LRPPRC, OLIG2, CDK2AP2, NDC80, OLFM4, NES, LILRB1, SUB1, MAPRE2, RPP14, KIF3A, ANXA10, KLRK1, MAPRE3, RPIA,
DKK1, SPEN, PALLD, CLASP2, FBXW11, HEY2, SCRIB, SMUG1, MKRN1, TMEFF2, CADM1, IL17RA, SNED1, LATS2, SND1, FOXP1, DKK3, DLL1, LAMTOR2, MAGEH1, HIPK2, GPSM2, SLC25A24, PSAT1, SCHIP1,
RMDN1, UBR5, ANAPC5, LARS1, MED15, SF3B6, NLK, KRT20, UGT1A3, TESC, RMDN3, LRRC59, SYBU, CHFR, ANKS1B, KIDINS220, PRX, IL21, SLC25A19, SAV1, TNMD, NOD2, RHBDF1, ANAPC1, GORASP1,
RAPH1, WNK1, MUL1, GALNT12, AAGAB, COL18A1, VANGL1, REG4, ZBED3, MFSD2A, ATAD1, WNT3A, SLC25A21, SCGB3A1, NLRP3, CYGB, LYPD1, MISP, RMDN2, PPM1L, PAQR3, CBLL2, B3GNT6, ARID2, C9orf72,
AMER2, TMEM9, HCA1, CISD3, SLC9C2, SLC9A9, ENPP7, ZC3H12D, FMN1, GEN1, MALAT1, LINC01194, MIR106A, MIR106B, MIR122, MIR126, MIR142, MIR17, MIR19A, MIR204, MIR205, MIR21, MIR210, MIR214, MIR223,
MIR26B, MIR31, MIR17HG, MIR20B, MIR494, MIR501, NORAD, MIR552, MUC5B, CARMN, POTEF, HOTAIR, CD24, MFT2, MIR1249, MIR1229, LINC01133, MICA, KLRC4-KLRK1, MIA-RAB4B, IFNG-AS1, SNORD138, H3P8
